GO term: transferase activity, transferring one-carbon groups
Species: Xenopus laevis
Database: Gene Ontology annotations
Description: Catalysis of the transfer of a one-carbon group from one compound (donor) to another (acceptor).
Identifier: GO:0016741
Parent terms: is a transferase activity
Child terms with annotated genes: methyltransferase activity (200); amidinotransferase activity (2); hydroxymethyl-, formyl- and related transferase activity (9); carboxyl- or carbamoyltransferase activity (2)
Aspect: molecular function
Evidence codes: IEA electronic annotation

Genes annotated directly (1):
- tyms.L (thymidylate synthetase L homeolog): enables, IEA

Further genes annotated to more specific terms (212):
alkbh8.S, amt.L, antkmt.L, as3mt.2.L, as3mt.L, asmt.S, asmtl.L, atic.L, atic.S, atpsckmt.S, bcdin3d.L, bhmt.L, bud23.L, cad.L, camkmt.L, carm1.S, carm1l.L, carnmt1.S, cmtr1.L, cmtr1.S, cmtr2.L, comt.2.S, comt.S, coq3.L, coq5.L,
cskmt.L, dcph1.L, dimt1.L, dnmt1.L, dnmt1.S, dnmt3a.S, dot1l.L, dot1l.S, dph5.S, eef1akmt1.S, eef1akmt2.S, eef1akmt3.L, ehmt1.L, ehmt2.L, emg1.L, emg1.S, etfbkmt.S, ezh1.L, ezh1.S, ezh2.L, ezh2.S, fbl.L, fbl.S, ftcd.L, ftsj1.S,
ftsj3.L, gamt.L, gamt.S, gart.L, gatm.L, gatm.S, hemk1.L, hemk2.L, henmt1.L, hnmt.L, hnmt.S, icmt.L, icmt.S, inmt.L, kiaa1456l.L, kmt2a.L, kmt2a.S, kmt2b.L, kmt2c.S, kmt2d.L, kmt5a.L, kmt5a.S, kmt5b.L, kmt5b.S, kmt5c.L,
kmt5c.S, lcmt1.L, lcmt1.S, mepce.L, mettl1.L, mettl13.S, mettl14.L, mettl15.S, mettl16.L, mettl17.L, mettl18.S, mettl22.L, mettl25b.L, mettl3.L, mettl4.S, mettl5.L, mettl6.L, mettl6.S, mettl9.L, mettl9.S, MGC147226.S, MGC75760.L, mrm2.S, mrm3.L, mrm3.S,
mtfmt.L, mtr.L, ndufaf5.L, ndufaf7.S, nnmt.L, nop2.L, nsd1.L, nsd1.S, nsd2.L, nsd2.S, nsd3.L, nsun2.S, nsun4.L, nsun4.S, nsun5.L, nsun6.L, nsun7.L, nsun7.S, ntmt1.L, ntmt1.S, ntmt2.L, ntmt2.S, otc.S, pcif1.L, pcif1.S,
pcmt1.L, pcmtd2.L, pemt.L, pmt.L, pmt.S, pnmt.L, pnmt.S, pnmtl.L, pnmtl.S, prdm13.L, prdm2.L, prdm2.S, prdm6.L, prdm6.S, prmt1.L, prmt1.S, prmt2.L, prmt3.S, prmt5.L, prmt5.S, prmt6.S, prmt7.L, prmt8.S, prmt9.L, rnmt.L,
rrp8.L, rrp8.S, samtor.L, samtor.S, setd1a.L, setd1a.S, setd1b.L, setd1b.S, setd2.L, setd3.L, setd3.S, setd4.L, setd6.L, setd7.L, setdb1.L, setdb1.S, setdb2.S, setmar.L, shmt1.L, shmt2.L, shmt2.S, smyd1.L, smyd2.L, smyd2.S, smyd5.L,
suv39h1.L, suv39h1.S, suv39h2.L, suv39h2.S, tfb1m.L, tgs1.L, tgs1.S, thumpd2.L, thumpd3.L, tmt1a.2.L, tmt1a.3.L, tmt1a.L, tpmt.L, trdmt1.L, trmt1.L, trmt1.S, trmt10a.L, trmt10b.S, trmt10c.L, trmt10c.S, trmt13.L, trmt1l.S, trmt2a.L, trmt2a.S, trmt44.L,
trmt5.L, trmt61a.L, trmt61b.L, trmt9b.L, trmt9b.S, XB5811292.S, XB5814630.L, XB5885669.L, XB5904899.L, XB5913776.L, XB5997770.L, zcchc4.S
